Organism: Homo sapiens
Source: Harmonizome dataset DisGeNET Gene-Disease Associations
Set type: disease
Association: gene-disease associations curated from genetic association studies
Measurement: genetic association by data aggregation from genome-wide association and other genetic association studies

Genes (89):
A2M ABCA7 ABI3 ACE ACHE ADAM10 ADAMTS1 AMFR APOC1 APOE APP ARC ATP5F1A BACE1 BAX BCHE BCL2 BDNF BIN1 CALM1 CASP3 CASS4 CD2AP CD33 CHRNA7
CHRNB2 CLU CR1 CRH CST3 CYP2D6 CYP46A1 DHCR24 DPYSL2 EIF2S1 ENO1 EPHA1 ESR1 F2 GAPDHS GSK3B HFE HLA-DRB5 HMOX1 IDE IGF1 IGF1R IGF2 IGF2R IL1B
INPP5D INS INSR IQCK LEP MAOB MAPT MPO MS4A4A MTHFR NCSTN NECTIN2 NOS3 NPY PCDH11X PGRMC1 PICALM PLAU PLCG2 PPARG PRNP PSEN1 PSEN2 PYY RELN
SLC2A4 SLC30A4 SLC30A6 SOD2 TF TFAM TNF TOMM40 TPI1 TPP1 TREM2 VEGFA VSNL1 WWOX

Gene list: Acute Confusional Senile Dementia
Link: https://www.disgenet.org/browser/0/1/0/C0546126
